ZIC3-20872845-MESC-MOUSE
Mus musculus (genes given as human orthologs), Harmonizome dataset ChEA Transcription Factor Binding Site Profiles

Study: PMID:20872845
Set type: transcription factor binding site profile
Association: gene-transcription factor binding site profile associations from low-throughput or high-throughput transcription factor functional studies
Measurement: association by data aggregation

Genes (328):
ABCA8, ACP6, ACTN1, ADGRA2, AEBP2, AGPAT5, AGTRAP, AKIP1, ALG13, ALG14, AMD1P2, ANKLE2, ANKRD10, ANO6, ANXA11, AQP11, ARL6IP1, ARPP21, ASXL1, ATG2B, ATP1B2, ATXN3, BAMBI, BASP1, BTN2A2,
C22orf15, C9orf152, CACNA2D1, CASQ2, CCDC187, CCDC38, CCPG1, CD109, CD248, CD37, CD38, CD47, CEP70, CGA, CHD1, CHI3L1, CHST2, CIDEA, CLTB, CLYBL, COLEC12, COMMD3, CORT, CPSF4L, CST3,
CUEDC1, CUL2, DAG1, DAXX, DCAF11, DDAH2, DDIT4, DDX25, DENND2C, DENND6B, DEPTOR, DGKA, DKK1, DLAT, DLL1, DMC1, DMTN, DNAJB6, DPF3, EHMT2, EIF4B, EMB, ENOPH1, ENPP3, EPB41L4A,
EPHX2, ETV5, FAIM, FAM120C, FAM81A, FBXL15, FBXO32, FBXO5, FCHO2, FGF23, FGF5, FGFBP1, FOXD4, FRMD6, FRS2, FRZB, FZD8, G2E3, G6PC2, GAD2, GALNT1, GALNT12, GATAD2A, GGNBP2, GJA1,
GNPNAT1, GRB2, GRM8, GRPEL2, GRSF1, GZF1, H1-2, H1-5, H2BC17, H3-3B, H3C10, HCN1, HES7, HESX1, HEXB, HINFP, HIVEP2, HLF, HNRNPH1, HNRNPLL, HNRNPM, HOXB13, HS6ST2, IGF2BP1, IL17D,
IL17RD, IL6ST, IRF1, IRGM, ISL1, ITGA1, ITGA9, ITM2A, JARID2, JMJD4, JUP, KAT7, KCTD12, KCTD3, KIF23, KITLG, KLF2, KLF6, KLF9, KRT72, LAMA1, LDHB, LHX1, LIPH, LMX1B,
LOC101928991, LOC102723903, LPP, LRRC1, LRRN2, LRRTM3, LSM2, LTA, MACROH2A2, MAP4, MAP4K4, MAX, MBTPS2, MCL1, MLLT6, MMP25, MNT, MOV10, MPHOSPH8, MTERF3, MXI1, MYCN, NDEL1, NEUROG3, NHERF1,
NID2, NINJ1, NKX2-2, NOCT, NODAL, NOSTRIN, NRSN1, OGT, OTOP1, P2RX5, PAMR1, PAX6, PAX9, PCBP4, PDCD2, PDE9A, PDGFC, PDHA1, PDLIM1, PDPN, PEF1, PELO, PGAP6, PHC1, PHF10,
PIGT, PIMREG, PITX1, PKM, PLIN3, PLK3, PORCN, POU5F1, PPIA, PPP1R10, PPP1R1A, PRDM4, PTCH1, PTH2R, PYCR1, RALGPS2, RAP2A, RAX, RBBP7, RBM14, RDX, REEP3, REEP5, RERG, RGL2,
RHPN2, RIF1, RMND5B, RNF126, RNF182, ROR1, RPS10, RRAGC, RTN4, RTN4RL1, SALL2, SALL4, SAMD4B, SCD5, SDC1, SEMA6A, SEPTIN3, SF3A1, SKOR1, SLC16A9, SLC17A5, SLC26A8, SLC26A9, SLC27A2, SLC39A14,
SLC43A2, SLC5A1, SLC6A7, SLC7A3, SLC7A7, SLCO4C1, SLIT1, SMAD6, SMARCD1, SMARCE1, SMC6, SMS, SMTNL2, SNAPC5, SNURF, SOCS1, SOCS2, SOX2, SPATA24, SPRED1, SPRY2, SQSTM1, ST6GALNAC2, STC2, STK35,
STMN1, STYXL2, SYNE1, TAGLN3, TAPBP, TBX21, TCEA1, TCIM, TDH, TDP2, TDRD3, TFAP2C, TFE3, TFRC, TGFBR3, THBS2, THPO, TIMP4, TLE4, TMEM132E, TP53, TP53BP1, TPD52, TRABD, TRH,
TRIM25, TRIOBP, TWSG1, TXNIP, UBE2D1, UBL3, UHRF2, UPP1, USP19, USP29, VEGFC, VIM, VRK1, VRTN, VTI1A, WDR20, WIF1, WIZ, WSB2, XRN2, YDJC, ZBTB1, ZCRB1, ZFP36L1, ZFP57,
ZFP91, ZNF780A, ZSCAN10
